Organism: Homo sapiens
Source: Enrichr library Orphanet Augmented 2021
Set type: genes associated with a disease
Resource: http://www.orphadata.org/

Genes (101):
ADGRL2, AMOTL2, ANTXR1, APBB2, APP, ARHGEF10L, ARHGEF17, ASAP2, BACE1, BCAR1, CADPS2, CALD1, CAMSAP2, CAP2, CCN2, CD276, CDC42BPA, CDC42BPB, CHST3, COL12A1, COL4A1, COL4A2, COL6A1, CPE, CTNND1,
CTTN, CTTNBP2NL, DDAH1, DOCK1, DPYSL3, DST, EGFR, EPB41L1, EPS8, FAM114A1, FERMT2, FKBP9, FN1, FSTL1, FZD4, GNG12, GPRC5B, HSPB8, HTRA1, ITGAV, ITGB5, ITSN1, KITLG, LAMB2, LAMC1,
LIFR, LIMCH1, MPDZ, MRAS, MYO10, NCKAP1, NHSL1, NR2F2, NUAK1, PARD3B, PARVA, PHLDB1, PLPP3, PLS3, PLSCR4, PRICKLE2, PRRG1, PSD3, PTGFRN, PTPN21, PTPRG, PXDC1, RAI14, RAPH1, RASAL2,
RND3, RUSC2, SASH1, SCARA3, SCARB2, SDC3, SEPTIN10, SH3BP4, SH3D19, SH3PXD2B, SNX7, SPIRE1, SPRED1, STARD13, TBC1D12, TEAD1, TJP1, TMEM47, TNS2, UACA, UNC13B, WDFY3, WLS, WWC2, WWTR1,
YAP1

Set: Familial generalized lentiginosis ORPHA:231040
